Disease: Hereditary sensory and autonomic neuropathy type 1
Species: Homo sapiens
Database: Orphanet rare diseases and associated genes
Description: A rare slowly progressive neurological disorder characterized by prominent predominantly distal sensory loss, autonomic disturbances in some patients, autosomal dominant inheritance, and juvenile or adulthood disease onset.
Identifier: ORPHA:36386
Parent terms: is a Disorder of phospholipids, sphingolipids and fatty acids biosynthesis with peripheral nerves predominant involvement; is a Neurometabolic disease; is a Autosomal dominant hereditary sensory and autonomic neuropathy

Associated genes (4):
- ATL1 (atlastin GTPase 1): disease-causing germline mutation(s), PMID:21194679
- ATL3 (atlastin GTPase 3): disease-causing germline mutation(s), PMID:24459106
- SPTLC1 (serine palmitoyltransferase long chain base subunit 1): disease-causing germline mutation(s), PMID:11242114
- SPTLC2 (serine palmitoyltransferase long chain base subunit 2): disease-causing germline mutation(s), PMID:20920666
